mesenchymal to epithelial transition
Macaca mulatta, Gene Ontology annotations

A transition where a mesenchymal cell establishes apical/basolateral polarity, forms intercellular adhesive junctions, synthesizes basement membrane components and becomes an epithelial cell.

Identifier: GO:0060231
Synonyms: epithelial cell differentiation from mesenchymal cell; mesenchymal-epithelial transition
Parent terms: is a epithelial cell differentiation
Child terms with annotated genes: mesenchymal to epithelial transition involved in metanephros morphogenesis (5)
Aspect: biological process
Evidence codes: IEA electronic annotation

Genes annotated directly: involved in, IEA (4):
- DSG2 (desmoglein 2)
- CTNNB1 (catenin beta 1)
- FZD7 (frizzled class receptor 7)
- GATA3 (GATA binding protein 3)

Further genes annotated to more specific terms (5):
SALL1, PAX8, SIX2, SMO, GREM1
